Cell type: Effector memory CD8+ T cell, Spleen
Species: Homo sapiens
Database: CellMarker 2.0
Cell Ontology: CL:0000913
Papers: Single-cell RNA sequencing reveals the heterogeneity of liver-resident immune cells in human. Cell discovery 2020 (PMID 32351704)
Tissue: Spleen
Condition: normal

Marker genes (5):
- CD52 (CD52 molecule): experiment (PMID 32351704)
- CD8A (CD8 subunit alpha): experiment (PMID 32351704)
- CD8B (CD8 subunit beta): experiment (PMID 32351704)
- CXCR3 (C-X-C motif chemokine receptor 3): experiment (PMID 32351704)
- ITGA1 (integrin subunit alpha 1): experiment (PMID 32351704)
